pathological gambling
Homo sapiens, Rat Genome Database disease ontology annotations

An impulse control disorder that involves the uncontrollable impulse to gamble, irrespective of the interference the behaviour has on the individual's life.

Identifier: DOID:12399
Synonyms: compulsive gambling; gambling; pathologic gambling
Parent terms: is a impulse control disorder
Evidence codes: EXP inferred from experiment; IAGP association of genotype and phenotype

Genes annotated directly (4):
- DRD4 (dopamine receptor D4): IAGP PMID:10402503
- HTR2A (5-hydroxytryptamine receptor 2A): IAGP PMID:22740152
- COMT (catechol-O-methyltransferase): susceptibility, IAGP PMID:24390676
- DRD3 (dopamine receptor D3): EXP from CTD PMID:10523822
